Disease: Farber lipogranulomatosis
Species: Rattus norvegicus
Database: Rat Genome Database disease ontology annotations
Description: A lipid storage disease that is characterized by abnormalities in swallowing, cognition, joint function, and central nervous system due to a deficiency in the enzyme ceramidase that results in sphingolipids deposition.
Identifier: DOID:0050464
Synonyms: AC deficiency; acid ceramidase deficiencies; acid ceramidase deficiency; ceramidase deficiencies; Ceramidase Deficiency; Farber's Disease
Parent terms: is a sphingolipidosis; is a lipid storage disease
Evidence codes: ISO sequence orthology; ISS sequence or structural similarity

Genes annotated directly (2):
- Asah1 (N-acylsphingosine amidohydrolase 1): ISO from CTD; ISO from OMIM; ISO from ClinVar PMID:10610716; 1 more
- Sod2 (superoxide dismutase 2): ISO from CTD PMID:10428046
